Organism: Homo sapiens
Source: Harmonizome dataset HMDB Metabolites of Enzymes
Set type: metabolite
Association: protein-metabolite associations by manual literature curation
Measurement: association by literature curation

Genes (34):
- DGAT1 (diacylglycerol O-acyltransferase 1)
- CETP (cholesteryl ester transfer protein)
- APOB (apolipoprotein B)
- CES1 (carboxylesterase 1)
- SLC27A1 (solute carrier family 27 member 1)
- LIPA (lipase A, lysosomal acid type)
- MTTP (microsomal triglyceride transfer protein)
- MOGAT3 (monoacylglycerol O-acyltransferase 3)
- LIPG (lipase G, endothelial type)
- CPT1A (carnitine palmitoyltransferase 1A)
- MOGAT2 (monoacylglycerol O-acyltransferase 2)
- PNLIPRP1 (pancreatic lipase related protein 1)
- LIPE (lipase E, hormone sensitive type)
- APOC3 (apolipoprotein C3)
- LPL (lipoprotein lipase)
- LIPC (lipase C, hepatic type)
- MOGAT1 (monoacylglycerol O-acyltransferase 1)
- LIPF (lipase F, gastric type)
- PNPLA4 (patatin like domain 4, phospholipase and triacylglycerol lipase)
- CEL (carboxyl ester lipase)
- PNPLA3 (patatin like domain 3, 1-acylglycerol-3-phosphate O-acyltransferase)
- P4HB (prolyl 4-hydroxylase subunit beta)
- CD36 (CD36 molecule (CD36 blood group))
- APOA4 (apolipoprotein A4)
- DGAT2 (diacylglycerol O-acyltransferase 2)
- APOA5 (apolipoprotein A5)
- MGLL (monoglyceride lipase)
- APOE (apolipoprotein E)
- CPT2 (carnitine palmitoyltransferase 2)
- PLB1 (phospholipase B1)
- CPT1B (carnitine palmitoyltransferase 1B)
- PNLIPRP2 (pancreatic lipase related protein 2 (gene/pseudogene))
- APOA1 (apolipoprotein A1)
- PNLIP (pancreatic lipase)

Set: TG(18:2(9Z,12Z)/15:0/20:2n6)
Link: http://www.hmdb.ca/metabolites/HMDB52413
